# abnormal b cell differentiation

Organism: Mus musculus (genes given as human orthologs)
Source: Harmonizome dataset MPO Gene-Phenotype Associations
Set type: phenotype
Association: gene-phenotype associations from phenotyping studies of knockout mice
Measurement: association by various assays depending on phenotype

atypical production of or inability to produce mature B cells, and/or accumulation of B cell precursors (Mammalian Phenotype Ontology, MP_0002144)

Genes (304):
GCNT1 DOCK2 PHC1 PICALM NCOA3 SWAP70 TLR9 IL2RB PPARG PDCD1 BCL6 CREBBP ARHGEF1 BLNK TRAF6 LAT FLI1 FOXP1 MTSS1 CR2 PNP ARID3A CD79A CYLD XRCC6
CD74 SPI1 XRCC5 LYN EXO1 JAK3 ID3 CD79B ARHGDIB PRKCB ARID5B PPM1D TWSG1 NFKB1 GPR132 ERCC1 TRAF3 CD3E IRF2 MGAT2 TLR4 MDM2 PLCG2 BMAL1 CD36
PELI1 AR BAD PRKCD CDH17 PAWR TNF BCL11A RAG2 MRE11 IL12RB2 CBFA2T3 LTB ZC3H12A CD37 RUVBL2 CD72 PTPRCAP ZEB1 HAX1 TDP2 COMMD3-BMI1 ESR2 PARP14 DOK1
FLT3 POLL CD19 IL21 CD69 RELA NFIL3 TNFRSF11B BCL2L11 SIRT6 TNFRSF21 RHOG EWSR1 PKN1 KMT2A TIRAP HRH1 SFN TP53 POLM KAT6A ORAI1 GNRH1 CYCS NPY1R
TRAF2 UBE2N AVPR1A MSI2 PGAP3 OTUD7B ELF4 BIRC3 IL7R MYD88 MDC1 FNIP1 ARHGEF6 APOE PTPRJ EPS15 PIK3R1 RRAS2 NLK PTPRC RGS13 LTA CCND3 IL2RG KIT
TNFRSF13C SPPL2A CD28 FCAMR FZD9 POU2F2 PTPN2 UNC93B1 MSH2 SP3 MAVS IKZF1 RAD50 IGHM BST1 TERC ABL1 MARK2 IFNB1 IL6 VPREB1 CD300C SAMSN1 DCK SYK
DAPP1 IFNGR2 BTK IL5RA SERPINI2 LY86 BANK1 TET2 MTOR CD80 CD22 SH2D1A LY96 LILRB3 FES ERN1 CCR9 PTPN22 BCL2 DLK1 ICOSLG IGHG1 SLPI IRF8 SPTA1
GABPB2 NFKB2 KMT2E PRKDC IRF4 TNIP1 BUB1B GIMAP1-GIMAP5 ICOS PIK3CD FCER2 SEMA4D REV3L NFKBIA REL ZBTB7A SPNS2 GAPT WIPF1 ZBTB1 BMF MAP3K14 KLHL6 TRAF3IP2 CXCR4
ESR1 HSD17B11 TNFSF13B ETS1 HOXC4 SIAE ELF1 LYL1 MYB MYC SMAD3 ZAP70 RIF1 FBXO7 IGKC TYROBP VAV1 INPP5D RASSF5 SKP2 POLB IL7 AICDA CARD11 GON4L
TCF3 PAX5 RIGI H2AX TCF12 BATF SH3BP2 CHRNB2 FASLG APLF S1PR2 TP53BP1 PFDN1 IGLC1 TICAM1 IL2 ST6GAL1 SH2B2 TRAF5 SMAD7 RNF168 FLT3LG ATM SPEN IKZF3
STAT6 BCL3 IRAK4 TSHR POLQ BTLA TANK BACH2 TNFSF11 NHEJ1 REV1 TIPE2 PTGS2 BCL10 DEF6 ATP11C RELB CD40LG PCNA RNF8 FAS MIR155 EBF1 PGM3 PMS2
CXCL12 MS4A1 ITFG2 NFKBID LIG4 TNFRSF13B JAK1 CD81 TNFSF13 POU2AF1 SPIB UNG AKAP13 ERG MALT1 DTX1 PLCL2 SKAP2 PIK3AP1 DCLRE1C IGLL1 VAV2 CCR7 SIGLEC10 RAG1
HTRA2 TAC4 SOX4 TCF4

Link: http://www.informatics.jax.org/searches/Phat.cgi?id=MP:0002144
